microRNA set: Bcl6
Species: Mus musculus
Database: miEAA, TransmiR Transcription factors precursor

microRNAs (35):
- mmu-mir-7212
- mmu-mir-218-1
- mmu-mir-6996
- mmu-mir-669e
- mmu-mir-6978
- mmu-mir-466m
- mmu-mir-148b
- mmu-mir-3968
- mmu-mir-5104b
- mmu-mir-5620
- mmu-mir-6353
- mmu-mir-483
- mmu-mir-669f
- mmu-mir-7039
- mmu-mir-5126
- mmu-mir-486a
- mmu-mir-12185
- mmu-mir-101c
- mmu-mir-122
- mmu-mir-21a
- mmu-mir-6972
- mmu-mir-6236
- mmu-mir-466f-2
- mmu-mir-466f-1
- mmu-mir-3964
- mmu-mir-7671
- mmu-mir-6956
- mmu-mir-3069
- mmu-mir-669b
- mmu-mir-28a
- mmu-mir-669l
- mmu-mir-669d
- mmu-mir-5123
- mmu-mir-677
- mmu-mir-7028
